Organism: Homo sapiens
Source: ChEA3 tissue library, cervix
Content: genes co-expressed with the factor in samples of this tissue

Co-expressed genes (300):
STAC3, TRABD2B, LENEP, PRMT2IP, ZNF629, BCAN, RORC, RP11-216N14.5, TNS2, SYNPO, DDX11L1, ZMYND10, LINGO4, CHTOP, ACP4, KRT87P, PLD4, CLUHP3, ZNF142, PRDM11, DNAAF8, SRGAP2, GPR162, C9orf50, CHRNB2,
ZNF687, XYLT2, CSNK1D, FBXO31, RP11-597M17.3, RIMS4, GPD1, INTS3, PHYKPL, FAM86DP, TLE3, ARHGEF2, PSMD8P1, ACSF3, ACTL10, RP11-384K6.6, ENPP7, TSKU, BPIFB9P, JDP2, ZNF646, MTHFSD, TRMT44, RHOBTB2, ATP4B,
PHKG1, RP11-561N12.8, TRIM7, IL9RP3, ADGRD1, THBS3, FANCC, GRK6, ZBTB32, VWA5B2, MYRF, TTC7A, GRHPR, HCRTR1, CHAC1, CTRB2, PABPC1L2A, KCNJ9, H1-8, MEPCE, KCTD13, PELI3, FAM53C, TUBB8P1, FLAD1,
MECR, RP11-61G24.1, FAM86B1, KCNC4, PPARGC1B, RP11-241M13.2, ZBTB45, RP11-834C11.7, RP11-597M17.2, ZBTB47, RXFP4, JADE2, COL9A3, DAGLA, RP11-447H19.4, CIMIP7, NECAB3, EPN2, POLR3KP2, KNOP1, PRSS53, CCNF, TMEM63A, LIMD1, ZNF415P1,
METTL22, DNAJB12, VPS4A, ZNF526, MZT2A, KRT86, GOLGA2P7, LINC00680, SLC35C1, C14orf93, DENND4B, MED22, SOX10, ZFP41, SATB2, C15orf62, HSPA12B, MAP3K12, RIPOR1, ALDH3B1, TACR2, TMPRSS9, CCDC183, CTNS, CPSF4,
IGFL4, AC006116.20, RP11-539E17.3, ACBD6, GSE1, CUL9, CFAP100, SLC27A1, HR, VSIG2, AC010646.3, ACAA1, SNX32, TMEM201, H2BC7, KAZALD1, HMCN2, ITM2BP1, KDM4A, POLL, MAML1, RPL7L1P3, MLYCD, MNT, HSD17B1,
BCR, RBPMS, AMPD2, TUBG1P, CARS2, RP11-359B20.1, NUTM2G, SPDYE1, PLEKHG6, ZBTB45P1, CSTPP1, PHKG2, RP1-228P16.7, SLC9A5, CYP2T1P, BAHD1, THTPA, RPRD2, NAA60, NBPF1, GRAMD1A, GRAPL, CSPG4P12, OGFOD2, RP11-429A20.2,
AC068279.3, GAPDHS, RP11-152F13.13, TRAF2, CYP2F1, CICP16, PI4KB, RP11-274B21.2, HDAC7, GS1-214D18.3, RP11-12A20.7, MST1, TRIM25, AMER1, C11orf16, GSTZ1, GHRH, COXFA4L2, DHH, KRT18P4, HEXIM1, TET3, STC2, TRIM17, RP11-157L3.9,
RAB11FIP5, LOXL3, JRK, CTC-461H2.2, SHF, NAALADL1, AACSP1, XYLB, MC1R, ERGIC1, POLR1HASP, RIMS1, CACFD1, NLE1, WASH5P, RPTOR, SMG9, RP11-12A20.12, SLC25A47P1, GEMIN4, DNM1P51, SUMO2P18, SLC7A10, CDC42EP1, RBM14,
ZNF445, FBXW8, ZNF76, SLC12A5, ZBED3, RNF123, ZNF219, PPP1R9B, RP11-627K11.3, B4GALT7, CDIPTOSP, ADPRHL1, HOXB6, EGFLAM, HM13, CSPG4, TFAP2E, AFAP1, MAPK15, SPDYE6, LHX4, MPI, PRR13P3, RPL23AP67, RP11-1H8.4,
MAU2, RP11-949J7.8, SGSM2, MKRN2OS, ACTG1P3, NEURL4, H3C10, PAX6, FAM86C1P, FBXL19, KATNIP, NODAL, COBL, C20orf144, PMM2, RP11-347C12.8, RAI1, ZNF746, ZNF276, ANKLE1, NUTM1, ZNF839, RP11-495P10.4, RP11-477J21.2, RP11-243J16.8,
TEN1-CDK3, FOXK2, RUSC2, FHIP2B, PDPK2P, ZNRF1, DLG4, BET1L, P4HTM, ASB6, ZBTB46, IGF2BP1, HSPA8P3, CCDC85C, SLC68A1, KLC2, SPDYE2, RP11-894J14.5, NBPF3, AP1G2, NOL4L, IGSF5, SPDYE5, RP11-644F5.12, ZP1

Transcription factor: CAMTA2 (calmodulin binding transcription activator 2)
